# UBR5

Organism: Homo sapiens
Source: miEAA, NPInter mature

microRNAs (112):
hsa-miR-548b-3p, hsa-miR-3156-5p, hsa-miR-433-3p, hsa-miR-570-3p, hsa-miR-4291, hsa-miR-362-3p, hsa-miR-449c-3p, hsa-miR-3133, hsa-miR-381-3p, hsa-miR-346, hsa-miR-761, hsa-miR-617, hsa-miR-548n, hsa-miR-375-3p, hsa-miR-543, hsa-miR-33a-3p, hsa-miR-449b-3p, hsa-miR-203a-3p, hsa-miR-3122, hsa-miR-544a, hsa-miR-4261, hsa-miR-559, hsa-miR-29c-3p, hsa-miR-26a-1-3p, hsa-miR-1284,
hsa-miR-154-3p, hsa-miR-494-3p, hsa-miR-30c-1-3p, hsa-miR-767-3p, hsa-miR-485-3p, hsa-miR-548t-5p, hsa-miR-3163, hsa-miR-611, hsa-miR-512-3p, hsa-miR-376c-3p, hsa-miR-487a-3p, hsa-miR-587, hsa-miR-449a, hsa-miR-26a-2-3p, hsa-miR-30a-3p, hsa-miR-425-3p, hsa-miR-589-3p, hsa-miR-1301-3p, hsa-miR-7-1-3p, hsa-miR-513b-5p, hsa-miR-409-3p, hsa-miR-3143, hsa-miR-335-3p, hsa-miR-922, hsa-miR-4259,
hsa-miR-613, hsa-miR-654-3p, hsa-miR-27a-3p, hsa-miR-20a-3p, hsa-miR-29b-2-5p, hsa-miR-885-3p, hsa-miR-2277-3p, hsa-miR-3131, hsa-miR-331-3p, hsa-miR-128-3p, hsa-miR-21-3p, hsa-miR-7-2-3p, hsa-miR-211-5p, hsa-miR-10a-3p, hsa-miR-3157-5p, hsa-miR-216b-5p, hsa-miR-302a-3p, hsa-miR-186-3p, hsa-miR-30e-3p, hsa-miR-302c-3p, hsa-miR-146a-3p, hsa-miR-34a-3p, hsa-miR-34b-3p, hsa-miR-29a-3p, hsa-miR-107,
hsa-miR-300, hsa-miR-204-5p, hsa-miR-125b-2-3p, hsa-miR-30d-3p, hsa-miR-30b-3p, hsa-miR-653-5p, hsa-miR-590-3p, hsa-miR-454-3p, hsa-miR-4288, hsa-miR-497-3p, hsa-miR-214-3p, hsa-miR-1-3p, hsa-miR-103a-2-5p, hsa-miR-1912-3p, hsa-miR-323b-3p, hsa-miR-4310, hsa-miR-450b-3p, hsa-miR-628-3p, hsa-miR-940, hsa-miR-3142, hsa-miR-206, hsa-miR-605-5p, hsa-miR-466, hsa-miR-642a-5p, hsa-miR-2115-3p,
hsa-miR-2052, hsa-miR-6884-5p, hsa-miR-493-5p, hsa-miR-148a-3p, hsa-miR-4274, hsa-miR-33b-3p, hsa-miR-561-3p, hsa-miR-205-3p, hsa-miR-632, hsa-miR-27b-3p, hsa-miR-603, hsa-miR-146b-3p
